# metanephric distal convoluted tubule development (GO:0072221)

Organism: Homo sapiens
Source: miEAA, GO Annotations indirect mature

microRNAs (38):
- hsa-miR-6721-5p
- hsa-miR-4697-5p
- hsa-miR-766-5p
- hsa-miR-4649-5p
- hsa-miR-1207-5p
- hsa-miR-486-3p
- hsa-miR-4441
- hsa-miR-1252-5p
- hsa-miR-4756-5p
- hsa-miR-570-3p
- hsa-miR-199b-5p
- hsa-miR-3184-5p
- hsa-miR-4488
- hsa-miR-7114-3p
- hsa-miR-4270
- hsa-miR-3200-5p
- hsa-miR-3148
- hsa-miR-6805-5p
- hsa-miR-100-3p
- hsa-miR-423-5p
- hsa-miR-5090
- hsa-miR-4763-3p
- hsa-miR-6754-5p
- hsa-miR-744-5p
- hsa-miR-1180-5p
- hsa-miR-1237-5p
- hsa-miR-4688
- hsa-miR-6743-5p
- hsa-miR-4739
- hsa-miR-7106-5p
- hsa-miR-199a-5p
- hsa-miR-345-5p
- hsa-miR-6775-5p
- hsa-miR-8068
- hsa-miR-2277-5p
- hsa-miR-1321
- hsa-miR-146b-5p
- hsa-miR-6729-5p
